GO term: metal-dependent deubiquitinase activity
Species: Nakaseomyces glabratus CBS 138
Database: Gene Ontology annotations
Description: An metal-dependent isopeptidase activity that cleaves ubiquitin from a target protein to which it is conjugated.
Identifier: GO:0140492
Synonyms: metal-dependent ubiquitin-like hydrolase activity; metal-dependent ubiquitinyl-like hydrolase activity
Parent terms: is a metallopeptidase activity; is a deubiquitinase activity
Aspect: molecular function
Evidence codes: IEA electronic annotation

Genes annotated directly (2):
- CAGL0A04477g: enables, IEA
- CAGL0M13783g: enables, IEA
